GO term: developmental pigmentation
Species: Canis lupus familiaris
Database: Gene Ontology annotations
Description: The developmental process that results in the deposition of coloring matter in an organism, tissue or cell.
Identifier: GO:0048066
Parent terms: is a pigmentation
Child terms with annotated genes: eye pigmentation (4); pigment cell differentiation (18)
Aspect: biological process
Evidence codes: IBA biological aspect of ancestor; IEA electronic annotation

Genes annotated directly (4):
- MITF (melanocyte inducing transcription factor): involved in, IEA
- SLC45A2 (solute carrier family 45 member 2): involved in, IBA
- TYR (tyrosinase): involved in, IEA
- VPS33A (VPS33A core subunit of CORVET and HOPS complexes): involved in, IEA

Genes annotated directly: involved in, IBA; IEA (4):
- EDNRA (endothelin receptor type A)
- DCT (dopachrome tautomerase)
- HPS5 (HPS5 biogenesis of lysosomal organelles complex 2 subunit 2)
- EDNRB (endothelin receptor type B)

Further genes annotated to more specific terms (19):
- A0A8I3S522
- ADAMTS20 (ADAM metallopeptidase with thrombospondin type 1 motif 20)
- ADAMTS9 (ADAM metallopeptidase with thrombospondin type 1 motif 9)
- ANKRD27 (ankyrin repeat domain 27)
- ATP6AP2 (ATPase H+ transporting accessory protein 2)
- BLOC1S3 (biogenesis of lysosomal organelles complex 1 subunit 3)
- BLOC1S5 (biogenesis of lysosomal organelles complex 1 subunit 5)
- CD63 (CD63 molecule)
- CITED1 (Cbp/p300 interacting transactivator with Glu/Asp rich carboxy-terminal domain 1)
- HPS3 (HPS3 biogenesis of lysosomal organelles complex 2 subunit 1)
- KIT (KIT proto-oncogene, receptor tyrosine kinase)
- LRMDA (leucine rich melanocyte differentiation associated)
- MREG (melanoregulin)
- OCA2 (OCA2 melanosomal transmembrane protein)
- OR51E2 (olfactory receptor family 51 subfamily E member 2)
- RAB32 (RAB32, member RAS oncogene family)
- RAB38 (RAB38, member RAS oncogene family)
- SLC24A5 (solute carrier family 24 member 5)
- TYRP1 (tyrosinase related protein 1)
